Organism: Homo sapiens
Source: Enrichr library PFOCR Pathways 2023
Set type: genes read from a pathway figure of a published paper
Resource: https://pfocr.wikipathways.org/

Genes (16):
- CDK5 (cyclin dependent kinase 5)
- CXCR4 (C-X-C motif chemokine receptor 4)
- FES (FES proto-oncogene, tyrosine kinase)
- FYN (FYN proto-oncogene, Src family tyrosine kinase)
- KRAS (KRas proto-oncogene, GTPase)
- LIMK2 (LIM domain kinase 2)
- NGEF (neuronal guanine nucleotide exchange factor)
- PLXNA2 (plexin A2)
- PLXNB2 (plexin B2)
- RGS3 (regulator of G protein signaling 3)
- RHO (rhodopsin)
- ROBO2 (roundabout guidance receptor 2)
- ROBO3 (roundabout guidance receptor 3)
- ROCK2 (Rho associated coiled-coil containing protein kinase 2)
- SEMA7A (semaphorin 7A (JohnMiltonHagen blood group))
- SLIT2 (slit guidance ligand 2)

Gene set: PMC3888942 F6
Study: PMC3888942
